# inflammatory bowel disease (early onset)

Organism: Homo sapiens
Source: Harmonizome dataset GAD Gene-Disease Associations
Set type: disease
Association: gene-disease associations curated from genetic association studies
Measurement: genetic association by data aggregation from genome-wide association and other genetic association studies

disease cluster belonging to disease group immune (Genetic Association Database)

Genes (11):
SULT1A1 LIF HORMAD2 EIF3C SULT1A2 SGF29 IL27 MTMR3 CLN3 NUPR1 ZMIZ1
